decreased body temperature
Mus musculus (genes given as human orthologs), Harmonizome dataset MPO Gene-Phenotype Associations

Link: http://www.informatics.jax.org/searches/Phat.cgi?id=MP:0005534
Set type: phenotype
Association: gene-phenotype associations from phenotyping studies of knockout mice
Measurement: association by various assays depending on phenotype

Genes (61):
NCOR2 NHLH2 DRD2 NLRC3 VAMP7 PRKN HRH3 GRK5 DUSP1 SCG5 SLC6A2 UMOD FCER2 IDUA TK2 FAAH OPA3 PROKR1 TSC1 STX11 NR1H4 SLC18A2 CAV1 LEP NTSR1
FFAR3 NCOA3 CHRNA4 NOS3 GTF2IRD1 IGHG1 PPARG PRKG1 HSPA1B MLXIPL KL PDYN PRF1 PROKR2 OMA1 EDN2 SOD2 CHRM3 PRLR STAT6 ACHE THRA AGTR2 PNPLA8 ATOX1
CSPG4 AGPAT2 GHR CYP1A2 LEPR RAB27A KCNAB2 DGAT2 TLR4 NDUFS4 ANGPTL6
